Organism: Mus musculus
Source: DIANA-TarBase v9

Targets supported by HITS-CLIP (1):
Mepce

microRNA: mmu-miR-6942-3p
